Compound: SKF-38393
Species: Homo sapiens
Database: DGIdb

Targets (8):
- DRD1 (dopamine receptor D1): agonist; DTC, GuideToPharmacology
- DRD5 (dopamine receptor D5): agonist; GuideToPharmacology
- EHMT2 (euchromatic histone lysine methyltransferase 2): DTC
- GFER (growth factor, augmenter of liver regeneration): DTC
- KCNH2 (potassium voltage-gated channel subfamily H member 2): DTC
- KDM4A (lysine demethylase 4A): DTC
- KDM4C (lysine demethylase 4C): DTC
- KDM4E (lysine demethylase 4E): DTC
